Organism: Bos taurus
Source: Gene Ontology annotations
Aspect: biological process
Evidence codes: IEA electronic annotation

Genes annotated directly (1):
- HSPB1 (heat shock protein family B (small) member 1): involved in, IEA

GO term: negative regulation of protein kinase C signaling
Any process that decreases the frequency, rate, or extent of a series of reactions, mediated by the intracellular serine/threonine kinase protein kinase C, which occurs as a result of a single trigger reaction or compound.
Identifier: GO:0090038
Parent terms: is a regulation of protein kinase C signaling; is a negative regulation of intracellular signal transduction
Regulates: negatively regulates protein kinase C signaling
